cell cycle, ATP binding (M144)
Homo sapiens, Blood transcription modules (Li and others, 2014)

Genes (16):
- CCNC (cyclin C)
- COPS5 (COP9 signalosome subunit 5)
- CUL5 (cullin 5)
- ERBIN (erbb2 interacting protein)
- HDAC2 (histone deacetylase 2)
- MCTS1 (MCTS1 re-initiation and release factor)
- NEK7 (NIMA related kinase 7)
- PCNP (PEST proteolytic signal containing nuclear protein)
- PPP1R12A (protein phosphatase 1 regulatory subunit 12A)
- PSMA6 (proteasome 20S subunit alpha 6)
- PSMC6 (proteasome 26S subunit, ATPase 6)
- RAD21 (RAD21 cohesin complex component)
- RBM7 (RNA binding motif protein 7)
- TLK1 (tousled like kinase 1)
- UBA3 (ubiquitin like modifier activating enzyme 3)
- VPS4B (vacuolar protein sorting 4 homolog B)
